# RORC (RAR related orphan receptor C)

Organism: Homo sapiens
Source: ChEA3 tissue library, other lower GI
Content: genes co-expressed with the factor in samples of this tissue

Co-expressed genes (300):
SLC30A2, MT1F, APOL2, ICA1, MT1G, ABCG1, MT1E, FAM177A1, APOL1, TPD52L1, VAMP8, SYTL3, BACE2, SLC34A2, MT1M, UCP2, C2CD4B, HOXB5, LIMS4, C11orf52, HOXB6, PER2, SLC16A3, DNAJC15, LARGE2,
ORMDL2, SCNN1A, MAP7, TMPRSS4, ISG20, ATOH8, WDR91, PLAAT3, HNF1B, FAM149A, GPT2, RHEX, ILDR1, ARG2, B4GALNT3, MT1H, SEC11C, UPK1B, PAX2, TMC4, RNASET2, PROSER2, MT2A, AP1M2, POU5F1B,
C6orf141, CYB561, SLPI, MAGIX, DEPP1, LIMS3, PAX8, TMPRSS13, HOXB7, CD9, DEFB1, CLDN4, MUC1, EFNA1, TMEM154, SRD5A3, KRT7, IRX3, ARSD, GMPR, CYB5B, BICDL2, B3GALT4, PLPP2, STXBP2,
ZMYND8, MGST2, CLDN3, TTC9, SCGB2A2, ACOT4, ASRGL1, MT1X, PHAF1, PALM3, SLC25A29, DESI1, ARHGEF35, HEBP2, ATP13A2, POU5F1, KDF1, CNKSR1, RP11-435F17.3, CXCL14, MPC1, DUSP23, SFN, TLCD1, PRR34,
ALDH6A1, RHPN2, HLA-DMB, NECTIN4, BSPRY, TLR5, CITED4, FAAH2, TSPAN1, MTF1, KRT19, NMRK1, RAPGEF3, HGD, PLXNA3, TMEM101, BNIP3, SCGB2A1, MGST1, AP2A2, TESMIN, SLC60A1, PNPT1, GPAA1P2, RAB25,
FXYD3, CDK2AP2, SLC6A12, SMIM22, PHYHIPL, MT1L, NQO1, SH2D3A, CASZ1, GRB7, CDCP1, C19orf33, HAP1, CAPS, WWC1, GALE, PPP1R13L, PLCB4, DUOXA1, PAPSS1, GPRC5C, S100A1, TSPAN15, TMEM134, DUOX1,
DDX52, ANKRD37, RAB11FIP4, RINL, LDHD, TM4SF1, RP11-1223D19.1, JPT2, CLCF1, EXPH5, NOL3, LLGL2, CRIP2, TSTD1, SH2D4A, CDA, CRIP1, TMEM63A, ATP6V1H, SVIP, SYNE4, ZDHHC12, SERINC2, NOXA1, SNX29,
OCIAD2, PDZK1IP1, S100A11, SKAP1, DBNDD1, NHERF2, GPAA1P1, GAST, PILRB, CYB5A, ATP6V1C2, SLC2A9, ESRP2, LARP1B, MANSC1, KRTCAP3, PFKP, PCED1B, USP43, PAEP, COMP, ABHD11, ABCA7, HABP2, PRB3,
EDN1, ALDH3B2, CD200, PLEKHM1, HOXB8, SELENOS, ARL4C, CES4A, FAIM, NOSTRIN, ZNF321P, KIF12, BASP1P1, PPP1R3G, AC108938.5, GGT1, NAPSB, ATP5F1E, TALDO1, SYNGR2, SH3GLB2, NEIL1, PRSS16, CST4, SLC25A48,
LRRC8E, HAGH, MUC20, LTBR, FOXA2, CMTM7, TMEM92, PCDH1, PIR, B4GALT4, S100P, IER3, ZNF528, GPX3, RASSF7, ABCC3, TCN1, EML2, GJB1, GPX1, ADA2, SCGB1D4, KLK11, ELAPOR1, LYPLA2,
PRKX, COG1, PLAAT4, SLC25A35, NALF2, TM7SF2, CSTB, ATG9B, TUBA4A, HID1, GPAT4, SCGB1D2, RIPK3, DGLUCY, RAB40B, MT-CYB, RNF223, PERM1, ARPC3, PSD4, PRRG4, DHRS13, AL928654.7, SHTN1, VRK3,
RPS6KA5, IL6R, C4BPA, ICOSLG, RECQL5, BBOF1, ARHGAP8, NOS3, RNF183, PEDS1, PPFIBP2, LPAR2, SLCO4A1, RTKN, TNFSF10, PCDH17, INPP5K, SAMD10, RETREG1, CHST6, STX19, ADGRF1, DHRS3, ANKRD18A, RASAL1
